# silver-russell syndrome 4

Organism: Homo sapiens
Source: GenCC gene-disease validity submissions

Genes (1):
- PLAG1 (PLAG1 zinc finger): moderate (autosomal dominant, Ambry Genetics); strong (autosomal dominant, Labcorp Genetics (formerly Invitae)) PMID:15606491 PMID:28796236; strong (autosomal dominant, G2P) PMID:33291420 PMID:34480472; strong (autosomal dominant, PanelApp Australia) PMID:28796236 PMID:29913240

Identifier: MONDO:0030118
